monocarboxylic acid transport
Homo sapiens, miEAA, miRPathDB GO Biological process mature

microRNAs (4):
hsa-miR-451a hsa-miR-33b-5p hsa-miR-3074-5p hsa-miR-33a-5p
